Gene list: cell junction organization
Species: Homo sapiens
Database: Harmonizome dataset GO Biological Process Annotations 2025
Description: A process that is carried out at the cellular level which results in the assembly, arrangement of constituent parts, or disassembly of a cell junction. A cell junction is a specialized region of connection between two cells or between a cell and the extracellular matrix. (Gene Ontology, GO_0034330)
Link: http://amigo.geneontology.org/amigo/term/GO:0034330
Set type: biological process
Association: gene-biological process associations from curated gene annotations
Measurement: association by literature curation

Genes (70):
- TGFB3 (transforming growth factor beta 3)
- NLGN2 (neuroligin 2)
- ARHGEF7 (Rho guanine nucleotide exchange factor 7)
- CNTN6 (contactin 6)
- APP (amyloid beta precursor protein)
- MYO9A (myosin IXA)
- CLDN19 (claudin 19)
- CLDN1 (claudin 1)
- NLGN4X (neuroligin 4 X-linked)
- MYOT (myotilin)
- SNCB (synuclein beta)
- CTNND2 (catenin delta 2)
- MAPT (microtubule associated protein tau)
- PPFIA4 (PPFI scaffold protein A4)
- MARVELD2 (MARVEL domain containing 2)
- SNCA (synuclein alpha)
- PPFIA2 (PPFI scaffold protein A2)
- DVL1 (dishevelled segment polarity protein 1)
- SLC6A1 (solute carrier family 6 member 1)
- CORIN (corin, serine peptidase)
- AGRN (agrin)
- PKHD1 (PKHD1 ciliary IPT domain containing fibrocystin/polyductin)
- PDZD2 (PDZ domain containing 2)
- LIMS1 (LIM zinc finger domain containing 1)
- SMAD3 (SMAD family member 3)
- SLC8A2 (solute carrier family 8 member A2)
- PTK7 (protein tyrosine kinase 7 (inactive))
- TJP3 (tight junction protein 3)
- RAB8B (RAB8B, member RAS oncogene family)
- TGFB2 (transforming growth factor beta 2)
- ELFN1 (extracellular leucine rich repeat and fibronectin type III domain containing 1)
- LIMS2 (LIM zinc finger domain containing 2)
- HMCN2 (hemicentin 2)
- CHRFAM7A (CHRNA7 (exons 5-10) and FAM7A (exons A-E) fusion)
- OCLN (occludin)
- MARVELD3 (MARVEL domain containing 3)
- SNCG (synuclein gamma)
- SYN1 (synapsin I)
- TGFB1 (transforming growth factor beta 1)
- CBLN1 (cerebellin 1 precursor)
- GRM5 (glutamate metabotropic receptor 5)
- TJP2 (tight junction protein 2)
- SEMA3E (semaphorin 3E)
- L1CAM (L1 cell adhesion molecule)
- PPFIA3 (PPFI scaffold protein A3)
- CNTN4 (contactin 4)
- AJM1 (apical junction component 1 homolog)
- TJP1 (tight junction protein 1)
- C1QA (complement C1q A chain)
- CAPZA1 (capping actin protein of muscle Z-line subunit alpha 1)
- PRKCI (protein kinase C iota)
- RAB39B (RAB39B, member RAS oncogene family)
- WNT7B (Wnt family member 7B)
- SH3BP1 (SH3 domain binding protein 1)
- SYN2 (synapsin II)
- SYN3 (synapsin III)
- APBB2 (amyloid beta precursor protein binding family B member 2)
- CXADR (CXADR cell adhesion molecule)
- NLGN3 (neuroligin 3)
- PPFIA1 (PPFI scaffold protein A1)
- RHOA (ras homolog family member A)
- VMP1 (vacuole membrane protein 1)
- SLC8A3 (solute carrier family 8 member A3)
- CNTN2 (contactin 2)
- CLDN3 (claudin 3)
- PSEN1 (presenilin 1)
- GRHL2 (grainyhead like transcription factor 2)
- CDC42 (cell division cycle 42)
- CBLN2 (cerebellin 2 precursor)
- OPHN1 (oligophrenin 1)
